Set: positive regulation of actin filament polymerization
Species: Homo sapiens
Database: Harmonizome dataset GO Biological Process Annotations 2025
Description: Any process that activates or increases the frequency, rate or extent of actin polymerization. (Gene Ontology, GO_0030838)
Link: http://amigo.geneontology.org/amigo/term/GO:0030838
Set type: biological process
Association: gene-biological process associations from curated gene annotations
Measurement: association by literature curation

Genes (42):
- ALOX15 (arachidonate 15-lipoxygenase)
- ARF6 (ARF GTPase 6)
- BAIAP2 (BAR/IMD domain containing adaptor protein 2)
- BAIAP2L1 (BAR/IMD domain containing adaptor protein 2 like 1)
- BAIAP2L2 (BAR/IMD domain containing adaptor protein 2 like 2)
- BIN1 (bridging integrator 1)
- C15orf62 (chromosome 15 open reading frame 62)
- CARMIL1 (capping protein regulator and myosin 1 linker 1)
- CARMIL2 (capping protein regulator and myosin 1 linker 2)
- CCL11 (C-C motif chemokine ligand 11)
- CCL21 (C-C motif chemokine ligand 21)
- CCL24 (C-C motif chemokine ligand 24)
- CCL26 (C-C motif chemokine ligand 26)
- CCR7 (C-C motif chemokine receptor 7)
- CDC42EP1 (CDC42 effector protein 1)
- CDC42EP2 (CDC42 effector protein 2)
- CDC42EP3 (CDC42 effector protein 3)
- CDC42EP4 (CDC42 effector protein 4)
- CDC42EP5 (CDC42 effector protein 5)
- CRACD (capping protein inhibiting regulator of actin dynamics)
- CSF3 (colony stimulating factor 3)
- CTTN (cortactin)
- EVL (Enah/Vasp-like)
- FCHSD1 (FCH and double SH3 domains 1)
- FCHSD2 (FCH and double SH3 domains 2)
- FER (FER tyrosine kinase)
- HCK (HCK proto-oncogene, Src family tyrosine kinase)
- LMOD1 (leiomodin 1)
- LMOD2 (leiomodin 2)
- NCK1 (NCK adaptor protein 1)
- NCK2 (NCK adaptor protein 2)
- NCKAP1 (NCK associated protein 1)
- NCKAP1L (NCK associated protein 1 like)
- PFN1 (profilin 1)
- PFN2 (profilin 2)
- PRKCE (protein kinase C epsilon)
- PTK2B (protein tyrosine kinase 2 beta)
- PYCARD (PYD and CARD domain containing)
- SNX9 (sorting nexin 9)
- TENM1 (teneurin transmembrane protein 1)
- VASP (vasodilator stimulated phosphoprotein)
- WASHC2C (WASH complex subunit 2C)
